Organism: Homo sapiens
Source: Harmonizome dataset HMDB Metabolites of Enzymes
Set type: metabolite
Association: protein-metabolite associations by manual literature curation
Measurement: association by literature curation

Genes (34):
APOC3, APOE, APOB, PLB1, DGAT2, MOGAT2, CD36, LIPF, LIPE, MOGAT3, LIPA, CPT2, LIPC, LIPG, CES1, CPT1B, MGLL, MOGAT1, PNPLA4, PNLIPRP1, MTTP, PNPLA3, P4HB, CPT1A, APOA1,
PNLIPRP2, PNLIP, LPL, APOA5, DGAT1, SLC27A1, CETP, CEL, APOA4

Set: TG(18:1(11Z)/14:0/20:4(8Z,11Z,14Z,17Z))
Link: http://www.hmdb.ca/metabolites/HMDB49088
